Organism: Homo sapiens
Source: Enrichr library Virus-Host PPI P-HIPSTer 2020
Set type: human proteins that interact, or are predicted to interact, with a virus or viral protein
Resource: http://phipster.org/

Genes (13):
BAG3, ESR1, GRB2, SFN, SRC, STAT1, STAT3, YWHAB, YWHAE, YWHAG, YWHAH, YWHAQ, YWHAZ

Gene set: Human papillomavirus 136 transforming protein (gene: E6)
